LOXAPINE
Homo sapiens, Harmonizome dataset DGIdb Drug Targets 2026

A dibenzoxazepine that has formula C18H18ClN3O. (Chemical Entities of Biological Interest Ontology, CHEBI_50841)

Link: https://dgidb.org/results?searchType=drug&searchTerms=LOXAPINE
Set type: drug
Association: protein-drug associations by data aggregation and curation
Measurement: association by data aggregation

Genes (9):
- KCNT1 (potassium sodium-activated channel subfamily T member 1)
- DRD4 (dopamine receptor D4)
- DRD2 (dopamine receptor D2)
- DRD3 (dopamine receptor D3)
- HTR6 (5-hydroxytryptamine receptor 6)
- HTR2C (5-hydroxytryptamine receptor 2C)
- HTR2A (5-hydroxytryptamine receptor 2A)
- DRD1 (dopamine receptor D1)
- HRH1 (histamine receptor H1)
